Organism: Danio rerio
Source: FishEnrichr library GO Cellular Component 2018
Set type: genes annotated to a Gene Ontology cellular component

Genes (53):
- aqr (aquarius intron-binding spliceosomal factor)
- bud31 (BUD31 spliceosome associated protein)
- cirbpa (cold inducible RNA binding protein a)
- cirbpb (cold inducible RNA binding protein b)
- crnkl1 (crooked neck pre-mRNA splicing factor 1)
- ctnnbl1 (catenin, beta like 1)
- cwc22 (CWC22 spliceosome associated protein)
- dhx15 (DEAH-box helicase 15)
- dhx16 (DEAH-box helicase 16)
- dhx32a (DEAH-box helicase 32a)
- dhx32b (DEAH-box helicase 32b)
- dhx38 (DEAH-box helicase 38)
- dhx40 (DEAH-box helicase 40)
- dqx1 (DEAQ-box RNA dependent ATPase 1)
- gpkow (G-patch domain and KOW motifs)
- helb (DNA helicase B)
- hnrnpm (heterogeneous nuclear ribonucleoprotein M)
- htatsf1 (HIV-1 Tat specific factor 1)
- isy1 (ISY1 spliceosome associated protein)
- khdc4 (KH domain containing 4, pre-mRNA splicing factor)
- lsm7 (LSM7 homolog, U6 small nuclear RNA and mRNA degradation associated)
- myef2 (myelin expression factor 2)
- nucleolin (nucleolin multifunctional protein)
- phf5a (PHD finger protein 5A)
- rbm41 (RNA binding motif protein 41)
- rbmx (RNA binding motif protein X-linked)
- rnf113a (ring finger protein 113A)
- rnpc3 (RNA-binding region (RNP1, RRM) containing 3)
- sf3a3 (splicing factor 3a, subunit 3)
- sf3b1 (splicing factor 3b, subunit 1)
- sf3b2 (splicing factor 3b, subunit 2)
- sf3b4 (splicing factor 3b, subunit 4)
- sf3b5 (splicing factor 3b, subunit 5)
- sf3b6 (splicing factor 3b, subunit 6)
- si:dkeyp-69c1
- slu7 (SLU7 homolog, splicing factor)
- snrnp200 (small nuclear ribonucleoprotein 200 (U5))
- snrnp35 (small nuclear ribonucleoprotein 35 (U11/U12))
- snrnp48 (small nuclear ribonucleoprotein 48 (U11/U12))
- snrpd1 (small nuclear ribonucleoprotein D1 polypeptide)
- snrpd3 (small nuclear ribonucleoprotein D3 polypeptide)
- snrpd3l (small nuclear ribonucleoprotein D3 polypeptide, like)
- snrpg (small nuclear ribonucleoprotein polypeptide G)
- syf2 (SYF2 pre-mRNA-splicing factor)
- tfip11 (tuftelin interacting protein 11)
- tra2b (transformer 2 beta homolog)
- u2af1 (U2 small nuclear RNA auxiliary factor 1)
- wbp11 (WW domain binding protein 11)
- xab2 (XPA binding protein 2)
- zcrb1 (zinc finger CCHC-type and RNA binding motif 1)
- zmat5 (zinc finger, matrin-type 5)
- znf326 (zinc finger protein 326)
- zrsr2 (zinc finger (CCCH type), RNA-binding motif and serine/arginine rich 2)

Gene set: spliceosomal complex (GO:0005681)
